Disease: sudden arrhythmia death syndrome
Species: Homo sapiens
Database: GenCC gene-disease validity submissions
Identifier: MONDO:0054866

Genes (1):
- TRPM7 (transient receptor potential cation channel subfamily M member 7): moderate (autosomal dominant, PanelApp Australia) PMID:29874177 PMID:31423533
